# PMC9050671-41598 2022 10725 MOESM1 ESM.docx-4-NFE2L1 NFE2L1

Organism: Homo sapiens
Source: Enrichr library Rummagene transcription factors
Set type: gene sets mined from supplementary tables of open-access papers
Resource: https://rummagene.com/

Genes (258):
NFX1, POLR2K, SRSF3, NHLH2, RFC1, ELOB, MZF1, POU2AF1, TCF12, RREB1, SSX9P, RARA, PITX1, NHLH1, TAF13, SUPT4H1, RNF2, POU3F1, SSX4B, TAF5, SRSF6, PKNOX1, RBBP4, POLR2E, POLR2D,
ZIC1, SMARCE1, TBX3, NFKB2, NRL, PITX3, SMARCD1, SUPT5H, ZBTB25, SP3, PCBD1, ZNF32, SRSF5, NFKBIA, MED1, SNRPB, SRY, SSRP1, PAX4, TFCP2, TIAL1, TEAD1, NELFA, NR2F2, SRF,
TCEA3, PRRX1, GCFC2, ZNF2, SRSF2, SNAI2, REL, RING1, PBX2, TBP, NR1H2, TCF15, NONO, RORB, STAT5A, NFIX, TBL1Y, POU1F1, RFX5, CAPN15, SP100, RBL2, NFIB, SOX11, RLF,
SMARCA1, TFAP2A, NME2P1, POU5F1, TEF, HNF1B, PMS1, NME1-NME2, SNAPC3, NPM1, SSX3, SFPQ, TRIP6, POU3F2, POU4F1, SIM1, ZFP37, TEAD3, TCF7L2, PLRG1, PTMA, TRIM21, NKX2-1, USF2, YBX1,
POLR2B, TONSL, ZNF12, MLX, OTX2, ZNF3, POU2F2, SAFB, SSX5, SMARCC1, OTX1, SOX5, SSX8P, ZNF22, PLAG1, TBX1, PAX9, ZNF600, TAF9, TFDP2, ZNF136, RXRG, PER1, PNN, POLR2J,
NFIL3, USF1, SIX6, SSX1, UBTF, ZNF182, TCEA1, POLR2I, ORC2, SIX3, WT1, ZNF124, TGFB1I1, THRB, POLR2F, ZNF23, SRSF1, NKX3-1, ZNF45, SNAI1, ZFX, TCF3, NR2C2, HNF1A, PA2G4,
YY1, ZNF431, RXRA, PAX2, RFX2, NFIC, TADA2A, TEAD4, PAX5, POLR2L, PROP1, SP4, NFE2L2, NR2C1, TLE1, SNAPC1, DPF2, ZEB1, RB1, EIF2AK2, SMARCB1, NFYA, NR4A2, XRCC5, PAX3,
TCOF1, SSX2B, ZNF711, RXRB, RELB, SOX15, POLR2J2, TWIST1, ZBTB35, TBX2, TAF4, TFAP4, POU3F3, ZKSCAN1, CNOT3, NFYB, SOX3, SKI, PURA, NFKBIL1, TFDP3, RELA, SSX6P, HLTF, RORC,
PPARG, TARBP2, RFXAP, RAD51, TCF19, VDR, XBP1, PBX1, POLR2G, TAF11, SSX4, TCF7, NR2E1, RFX1, SIM2, SNRPD1, ZSCAN21, TMF1, OVOL1, RAD51B, TFDP1, SMARCD2, PARN, ZBTB14, POLR2J3,
ELOC, SOX10, TBL1X, POLR2H, ZNF670, RARG, VHL, NME2, SREBF2, CNBP, TAF10, TAF12, NOTCH4, KLF10, NR2F1, TP53, SSX7, POU5F1B, SALL1, PITX2, ZNF493, POLR2C, SIX1, PPARD, POU2F1,
SSX2, RNF4, SATB1, TFAP2B, SFSWAP, RBL1, ZNF354A, TAL2

Study: PMC9050671
